pseudohypoaldosteronism
Mus musculus, Rat Genome Database disease ontology annotations

A heterogeneous group of disorders characterized by renal electrolyte transport dysfunctions. Congenital forms are rare autosomal disorders characterized by neonatal hypertension, HYPERKALEMIA, increased RENIN activity and ALDOSTERONE concentration. The Type I features HYPERKALEMIA with sodium wasting; Type II, HYPERKALEMIA without sodium wasting. Pseudohypoaldosteronism can be the result of a defective renal electrolyte transport protein or acquired after KIDNEY TRANSPLANTATION.

Identifier: DOID:4479
Synonyms: familial hyperpotassemia and hypertension; Familial Hypertensive Hyperkalemia; Familial Hypertensive Hyperkalemias; Pseudohypoaldosteronisms
Parent terms: is a renal tubular transport disease
Child terms with annotated genes: autosomal recessive pseudohypoaldosteronism type 1 (4); autosomal dominant pseudohypoaldosteronism type 1 (2); Pseudohypoaldosteronism, Type IID (1); Pseudohypoaldosteronism, Type IIA (2); Pseudohypoaldosteronism, Type IIC (1); Pseudohypoaldosteronism, Type IIB (1); Pseudohypoaldosteronism, Type IIE (1)
Evidence codes: IAGP association of genotype and phenotype; ISO sequence orthology

Genes annotated directly (12):
- Gnasas1 (GNAS antisense RNA 1): ISO from CTD
- Scnn1a (sodium channel, nonvoltage-gated 1 alpha): ISO from ClinVar PMID:10403853; ISO from CTD PMID:11752024; ISO PMID:8589714
- Nr3c2 (nuclear receptor subfamily 3, group C, member 2): ISO from CTD; ISO from ClinVar; ISO PMID:16972228
- Klhl3 (kelch-like 3): IAGP from MouseDO; ISO from ClinVar PMID:22266938; ISO from CTD PMID:22406640
- Scnn1b (sodium channel, nonvoltage-gated 1 beta): ISO from ClinVar PMID:10362597; ISO PMID:8589714
- Cul3 (cullin 3): ISO from ClinVar PMID:22266938
- Scnn1g (sodium channel, nonvoltage-gated 1 gamma): ISO from CTD PMID:8640238; ISO PMID:8640238
- Stk39 (serine/threonine kinase 39): IAGP from MouseDO
- Stx16 (syntaxin 16): ISO from CTD
- Wnk4 (WNK lysine deficient protein kinase 4): IAGP from MouseDO; ISO PMID:18547946; ISO from CTD PMID:22949526
- Gnas (GNAS complex locus): ISO from CTD
- Wnk1 (WNK lysine deficient protein kinase 1): ISO PMID:11498583; ISO PMID:18547946; ISO from CTD PMID:22949526

Further genes annotated to more specific terms (1):
Ltbr
